# BL4408 (PAPOLA)

Organism: Homo sapiens
Source: Harmonizome dataset NURSA Protein Complexes
Set type: protein complex
Association: protein-protein complex associations by identification of protein in complex recovered using IP-MS
Measurement: protein complex by immuno-precipitation followed by mass spectrometry

Genes (158):
RPLP2, TOP1, PUF60, COPB1, POC5, SPTBN1, DDB1, PCBP1, XRCC5, AHCTF1, TOP2A, CDC5L, RSRC1, PNKP, TAF4, BLM, HSPD1, ACTG2, DDX39A, EEF1A2, DDX19A, RPA1, CUL4B, UBQLN4, RBM39,
ANLN, RPS18, NFIC, LUC7L, PRKDC, STEEP1, UBAP2L, POLR2H, DDX46, LIG3, HSPA6, ARFGAP3, SAMD1, ACTL6A, SF3B3, TUBB6, XRCC1, SNRNP200, COPA, RPS16, ARF3, OPHN1, PARP1, ZC3HAV1, RPL7,
RBBP7, THRAP3, RPL14, U2SURP, RRBP1, XPO1, HNRNPU, HNRNPH1, TUBB4B, PAPOLB, LUC7L2, MFAP1, HNRNPC, CSNK2A1, CDK12, RACGAP1, HNRNPR, NEDD1, RPLP0, TNPO1, RPS4X, TBR1, DIAPH1, TOP3A, RBM10,
NCOA3, GTF2I, EEF2, EEF1A1, TUBB2A, XRCC6, TUBA3E, NUMA1, ESR1, PAXBP1, TBL1XR1, RPL31, HNRNPF, SUB1, NIFK, RPLP1, NUCLEOLIN, RPL8, DDX3Y, SCML1, EFTUD2, H4C1, RPL11, FYCO1, ANAPC7,
SF3B2, PRPF6, CPSF1, NFIA, ENO1, TUBB, HLTF, RIF1, TUBA1C, SARNP, PCBP3, DDX41, HSPA5, RFC1, LMNA, FLNA, GATAD2B, CPSF6, EPG5, RPL22, ZFC3H1, PRPF8, HSPA8, SMARCC2, GTF2F2,
HNRNPK, ZNF318, SAP30BP, PAPOLA, ZDHHC11B, RPS8, PKM, MTREX, COG8, CENPS, TUBA1A, PAPOLG, HSPA1B, ANXA1, PHF8, EXOSC9, CHRAC1, RPL17, H2AC7, FHL3, DPYSL2, SRRM2, UBTF, AHSA1, CCT8,
SEPTIN2, HUWE1, TMEM263, UBE4B, DNAJA2, RPA2, DDX17, HSP90AB1
